H3K4me3 HepG2 hg19 (part 2 of 2)
Homo sapiens, Enrichr library ENCODE Histone Modifications 2015

Set type: genes marked by a histone modification in a cell type, from ChIP-seq
Resource: http://genome.ucsc.edu/ENCODE/downloads.html

Genes, continued:
MICAL2, MICOS13, MIER1, MIF4GD, MIGA2, MIIP, MIOX, MIR1181, MIR1204, MIR1292, MIR145, MIR1470, MIR149, MIR17HG, MIR191, MIR21, MIR210, MIR212, MIR2276, MIR3124, MIR3176, MIR3184, MIR3189, MIR3651, MIR3661,
MIR3678, MIR3684, MIR3687, MIR3936HG, MIR3960, MIR423, MIR4256, MIR4258, MIR4309, MIR4429, MIR4505, MIR4638, MIR4645, MIR4674, MIR4707, MIR4784, MIR484, MIR564, MIR574, MIR611, MIR638, MIR663A, MIR760, MIR9-2, MIR933,
MIRLET7I, MIS18BP1, MIXL1, MKKS, MKS1, MLF1, MLF2, MLLT10P1, MLNR, MLST8, MMP15, MMP16, MMP19, MMP23B, MMS19, MMUT, MN1, MND1, MNS1, MOAP1, MOB3A, MOB3C, MOB4, MOCS2, MOGAT1,
MOK, MON1B, MOSMO, MOSPD1, MOSPD2, MOSPD3, MOXD1, MPC2, MPLKIP, MPPE1, MPPED2, MPZ, MPZL2, MPZL3, MRE11, MRM2, MRM3, MROCKI, MROH8, MRPL20, MRPL28, MRPL38, MRPL39, MRPL4, MRPL45P2,
MRPL46, MRPL48, MRPL49, MRPL54, MRPL55, MRPL57, MRPL58, MRPL9, MRPS11, MRPS12, MRPS18C, MRPS28, MRPS7, MRRF, MRTFA, MSANTD2, MSANTD3, MT1DP, MT1G, MTARC2, MTCP1, MTERF4, MTF1, MTFR2, MTHFD2L,
MTHFS, MTHFSD, MTIF2, MTMR1, MTMR11, MTMR2, MTOR, MTRF1L, MTX1, MUSTN1, MUTYH, MVB12A, MVB12B, MX2, MXI1, MYBL1, MYCBP, MYCBP2, MYD88, MYDGF, MYH7, MYH7B, MYL12A, MYLK, MYNN,
MYO1D, MYO5A, MYO9B, MYOF, MYRF, MYRIP, MZT1, MZT2B, N4BP2, NAA25, NAA40, NAA50, NAA60, NACA, NAGA, NAGLU, NAGS, NALF2, NAP1L1, NAP1L4, NAP1L5, NAPEPLD, NARS2, NAT1, NAT16,
NAT9, NATD1, NAXE, NBPF1, NBPF11, NBPF3, NCAPD2, NCAPD3, NCKIPSD, NCOA5, NCR3LG1, NCS1, NDE1, NDNF, NDUFA11, NDUFAF1, NDUFAF2, NDUFAF3, NDUFAF8, NDUFB3, NDUFB9, NDUFS5, NDUFS8, NDUFV1, NECAP1,
NECTIN1, NECTIN3, NEK8, NEK9, NELFCD, NEMP2, NEURL1, NEURL1B, NEURL3, NEXN, NFATC2, NFE2L3, NFIA, NFIC, NFKB1, NFKBIZ, NFU1, NGFR, NHP2, NHSL2, NICN1, NICOL1, NID1, NID2, NIF3L1,
NINJ1, NIPA1, NIPAL4, NIPSNAP2, NIPSNAP3B, NKAIN3, NKRF, NKX1-2, NLRC3, NLRC4, NMB, NME6, NMNAT1, NMT1, NMU, NMUR1, NNT, NOD1, NOL3, NOL4L, NONO, NOP14-AS1, NOP53, NOS1AP, NOTCH2NLA,
NOTUM, NOVA1, NPAS1, NPB, NPC1, NPC2, NPEPPS, NPHP1, NPHP3-AS1, NPHP4, NPL, NPRL2, NPY1R, NR1D1, NR1H2, NR2C2, NR2F1-AS1, NR2F6, NR4A3, NRAS, NRIP3, NRM, NRP2, NRROS, NSL1,
NSMAF, NSMCE2, NSRP1, NSUN2, NSUN3, NSUN5P1, NT5C1A, NT5DC2, NTAQ1, NTHL1, NTN4, NTPCR, NUBP1, NUDCD1, NUDT1, NUDT12, NUDT14, NUDT16, NUDT2, NUDT5, NUDT7, NUDT8, NUF2, NUP153, NUP160,
NUP93, NUS1, NXN, NXPH2, NXPH4, NYAP1, OAS2, OAS3, OASL, OAZ1, OBI1, OCA2, OCEL1, ODAD4, ODC1, OFD1, OGDH, OGFOD3, OGFR, OIP5-AS1, OLFML2A, OLFML2B, OLFML3, ONECUT1, ORAI1,
ORC1, OSBPL1A, OSBPL2, OSBPL3, OSCP1, OSR1, OSTM1, OTUD4, OTUD5, OTULIN, OTX1, OXA1L, OXSR1, OXT, P2RX4, P2RX6, P2RY2, P2RY6, P3H3, P4HB, PABPC3, PAF1, PAFAH1B1, PAG1, PAGR1,
PAH, PAICS, PAIP1, PAK1, PAK1IP1, PAK5, PAK6-AS1, PALB2, PALM, PALM2AKAP2, PALS1, PALS2, PAN3, PANK4, PANX1, PANX2, PAPSS2, PARK7, PARP14, PARP16, PARPBP, PASK, PATJ, PAX5, PAXIP1,
PBLD, PBXIP1, PC, PCBD2, PCBP4, PCDH17, PCDH19, PCDHA7, PCDHB13, PCDHB14, PCDHB2, PCDHB9, PCDHGA1, PCDHGB1, PCDHGB2, PCDHGB4, PCDHGC3, PCGF1, PCGF3, PCOLCE, PCSK6, PCYOX1, PDAP1, PDCD10, PDCD11,
PDE7A, PDE8B, PDE9A, PDGFRB, PDHA1, PDIK1L, PDK4, PDLIM3, PDXDC2P, PDZD9, PDZK1, PEAK1, PEF1, PELO, PELP1, PEMT, PES1, PEX1, PEX11B, PEX12, PEX14, PEX39, PEX5L, PEX7, PFDN4,
PFDN5, PFKFB1, PFKM, PFN4, PGAM1, PGAP3, PGBD1, PGBD2, PGC, PGGHG, PGM2L1, PGM5, PHACTR4, PHB1, PHC1, PHF11, PHF7, PHKA1, PHKA2, PHKG1, PHOSPHO1, PHOSPHO2, PHOSPHO2-KLHL23, PIEZO1, PIGA,
PIGB, PIGF, PIGG, PIGO, PIGS, PIGV, PIK3AP1, PIK3CA, PILRA, PILRB, PIMREG, PIP4K2B, PIR, PITPNA, PITPNB, PITPNC1, PITRM1, PITX1, PITX3, PJA1, PKD2, PKHD1, PKHD1L1, PKIG, PKN3,
PKP3, PLA2G3, PLAA, PLAG1, PLAU, PLCB1, PLCB4, PLCD1, PLCG2, PLCL1, PLCL2, PLD2, PLD5, PLEC, PLEKHA2, PLEKHB2, PLEKHD1, PLEKHG2, PLEKHH1, PLEKHH3, PLEKHM1P1, PLEKHO1, PLIN5, PLOD3, PLPP4,
PLSCR4, PLXNC1, PMS1, PMS2, PMS2P1, PMS2P5, PNISR, PNLIPRP2, PNMA8A, PNO1, POC1A, POC1B, POC1B-GALNT4, PODN, PODXL, POFUT2, POLA1, POLD1, POLDIP2, POLE4, POLG, POLM, POLQ, POLR1C, POLR1H,
POLR2J, POLR2J3, POLR2M, POLR3F, POLR3GL, POM121, POMK, PON3, POP1, POP4, PORCN, POTEF, POU3F2, PPDPF, PPFIA3, PPFIBP2, PPIL1, PPIL2, PPIL6, PPM1J, PPM1L, PPM1M, PPM1N, PPME1, PPP1R12A,
PPP1R14C, PPP1R35, PPP1R37, PPP1R42, PPP2CB, PPP2R2C, PPP2R3B, PPP2R5A, PPP3R1, PPP6R1, PPP6R3, PPWD1, PQBP1, PRAME, PRCD, PRDM1, PRDM10, PRDM10-DT, PRDM5, PRECSIT, PRELID1, PREPL, PREX2, PRICKLE1, PRIMA1,
PRKACA, PRKACB, PRKAG2, PRKAR1B, PRKCB, PRKCD, PRKCH, PRKD1, PRKY, PRMT2IP, PRMT9, PRNP, PROCR, PROK2, PRORP, PROS1, PROSER2, PROSER3, PROX1, PRPF31, PRPF38A, PRPF4, PRPSAP1, PRR15, PRR18,
PRR19, PRR29, PRRG2, PRRG4, PRSS12, PRSS27, PRSS8, PRUNE2, PRXL2B, PRXL2C, PSD2, PSD4, PSMA3-AS1, PSMB2, PSMB5, PSMC3, PSMC3IP, PSMC5, PSMD13, PSMD5, PSME3, PSTPIP2, PTAFR, PTBP2, PTCH2,
PTGER3, PTGER4, PTGES, PTGFRN, PTGR2, PTGR3, PTMA, PTMS, PTP4A1, PTPA, PTPDC1, PTPMT1, PTPN11, PTPN21, PTPRD, PTPRH, PTRH1, PTRH2, PTS, PUS7, PXK, PYGO1, PYGO2, PYY, QARS,
QKI, QNG1, QRSL1, R3HDM4, RAB12, RAB13, RAB15, RAB18, RAB19, RAB1B, RAB21, RAB27A, RAB27B, RAB30, RAB33B, RAB3B, RAB3C, RAB40C, RAB42, RAB43, RAB6B, RABEP2, RABEPK, RABL2A, RABL3,
RAD21-AS1, RAD21L1, RAD51, RAD51AP1, RAD51AP2, RAD9A, RAET1G, RAET1K, RAI1, RALGAPB, RALY, RALYL, RAMP2, RAP1GDS1, RAP2A, RAP2B, RAPGEF3, RAPGEF5, RARA, RASA1, RASA2, RASA4, RASD1, RASGEF1C, RASSF2,
RASSF5, RASSF6, RAVER2, RBBP4, RBBP5, RBBP6, RBFOX2, RBM11, RBM18, RBM24, RBM27, RBM34, RBM42, RBM4B, RBM7, RBMS1, RBMS2, RBMX2, RBP1, RBPMS2, RC3H2, RCAN1, RCAN3, RCAN3AS, RCE1,
RDH10, RDH5, RDM1, RECQL4, REL-DT, RELA, RELCH, RELL1, RELL2, RENBP, RESF1, RETREG3, REV1, REX1BD, RFC2, RFC4, RFNG, RFPL2, RFT1, RFX1, RFXAP, RGPD8, RGR, RGS17, RGS6,
RGS7, RGS9, RHCG, RHEB, RHOC, RHOQ, RHOV, RIBC1, RIBC2, RIC8B, RIDA, RIIAD1, RILPL2, RIMKLB, RIMS1, RIMS3, RINL, RIPK4, RIPOR2, RITA1, RLBP1, RMND5B, RNASE4, RNASEH1, RNASEH1-DT,
RNASEH2A, RNASEH2B, RNF103-CHMP3, RNF126P1, RNF138P1, RNF139, RNF146, RNF166, RNF167, RNF169, RNF180, RNF19B, RNF220, RNF25, RNF38, RNLS, RNPS1, RNU6ATAC, RO60, ROBO4, ROM1, ROR2, RPA1, RPAP2, RPAP3,
RPH3AL, RPIA, RPL15, RPL23AP7, RPL23AP82, RPL26L1, RPL27A, RPL32P3, RPL36A, RPL36A-HNRNPH2, RPL4, RPL7A, RPP40, RPRD1A, RPRD2, RPRM, RPRML, RPS10, RPS10-NUDT3, RPS19, RPS27, RPS6KA5, RPUSD1, RPUSD4, RRAGC,
RRBP1, RRM2B, RRP7BP, RRP9, RSPH14, RSPH3, RSPH4A, RSPO1, RSPO3, RSRC1, RTN1, RTN4R, RTN4RL2, RTP4, RTTN, RUBCNL, RUFY1, RUFY4, RUSC1-AS1, RUSC2, RWDD2B, RWDD4, RXYLT1, RYBP, RYK,
S100A10, S100A13, S100A14, S100A16, S100A3, SAC3D1, SACK1H, SACS, SAFB2, SAMD12, SAMD14, SANBR, SAP30, SAP30BP, SARS2, SATB2, SAXO2, SBF2, SBK2, SBSPON, SCAI, SCAMP2, SCAMP4, SCARA3, SCARA5,
SCCPDH, SCGN, SCLY, SCN1B, SCN3B, SCN4B, SCN5A, SCN8A, SCO1, SCP2, SCUBE2, SCUBE3, SCYL2, SCYL3, SDC1, SDC3, SDC4, SDHAF4, SDHAP1, SDHAP2, SDHD, SDK1, SEC11A, SEC16B, SEC22C,
SEC23B, SEC24B, SEC24C, SEL1L, SELENOH, SEMA3C, SEMA3G, SEMA4B, SEMA4F, SEMA5B, SENP1, SENP2, SEPHS1, SEPHS2, SEPSECS, SEPTIN12, SERHL2, SERPINB1, SERPINB9P1, SERPINC1, SERPINF2, SESN1, SETD1B, SETD3, SETD7,
SFI1, SFRP4, SFSWAP, SFT2D1, SFXN2, SFXN4, SGCB, SGF29, SGK3, SGMS1, SGMS2, SGO1, SGSH, SH2B1, SH2D5, SH3BGRL, SH3BP1, SH3BP5L, SH3GLB2, SH3PXD2B, SHARPIN, SHC2, SHC4, SHCBP1, SHFL,
SHISA4, SHKBP1, SHLD1, SHOC2, SHOX2, SHROOM1, SHROOM2, SHTN1, SIAH1, SIGMAR1, SIPA1L3, SIRAL1, SIRPA, SIRT2, SIRT4, SIRT5, SIT1, SIX4, SKA1, SLC11A2, SLC12A5, SLC12A9, SLC17A1, SLC17A5, SLC17A8,
SLC18B1, SLC19A1, SLC1A1, SLC22A11, SLC22A15, SLC22A23, SLC22A31, SLC23A2, SLC24A3, SLC25A11, SLC25A12, SLC25A14, SLC25A23, SLC25A29, SLC25A4, SLC25A45, SLC25A46, SLC25A6, SLC26A11, SLC26A2, SLC26A5, SLC28A1, SLC2A1, SLC2A13, SLC33A2,
SLC35A1, SLC35A2, SLC35A3, SLC35E2B, SLC35E4, SLC35F1, SLC37A2, SLC38A10, SLC38A12, SLC38A9, SLC39A1, SLC39A4, SLC41A1, SLC46A2, SLC47A1, SLC4A11, SLC4A1AP, SLC4A3, SLC4A4, SLC4A8, SLC51B, SLC52A1, SLC5A11, SLC66A1, SLC66A1LP,
SLC66A3, SLC6A20, SLC6A6, SLC6A9, SLC71A1, SLC71A2, SLC71A3P, SLC7A1, SLC7A3, SLC7A7, SLC9A1, SLC9A6, SLC9A7P1, SLC9A8, SLF1, SLF2, SLFN5, SLIRP-OT1, SLIT1, SLK, SLX4, SMAD3, SMAGP, SMARCA2, SMARCC2,
SMARCD3, SMARCE1, SMC2, SMC4, SMDT1, SMIM13, SMIM26, SMIM29, SMIM43, SMIM7, SMO, SMPD3, SMPDL3B, SMURF2, SMYD2, SMYD4, SMYD5, SNAI3, SNAP23, SNAP47, SNCB, SNHG4, SNHG8, SNORA13, SNORA14B,
SNORA17A, SNORA48, SNORA50C, SNORA61, SNORA71D, SNORA78, SNORA84, SNORD139, SNORD18A, SNORD2, SNORD25, SNORD27, SNORD43, SNORD44, SNORD49A, SNORD49B, SNORD50B, SNORD54, SNORD55, SNORD58B, SNORD60, SNORD61, SNORD68, SNORD74, SNORD75,
SNPH, SNRNP200, SNRNP25, SNRNP40, SNRPA, SNRPC, SNRPD2, SNRPD3, SNRPE, SNTB1, SNX11, SNX12, SNX17, SNX21, SNX25, SNX30, SNX5, SOD3, SORCS1, SORCS2, SORT1, SOS2, SOWAHB, SOX12, SOX5,
SOX7, SP1, SP100, SP110, SP140, SP2, SP3, SP9, SPACA5, SPAG4, SPAG5, SPAG5-AS1, SPATA17, SPATA2, SPATA24, SPATA33, SPATA4, SPATA41, SPATA6, SPATA6L, SPATS1, SPCS1, SPEF1, SPEN-AS1, SPIN1,
SPINDOC, SPINK4, SPINT1, SPMIP4, SPOCD1, SPOCK3, SPP1, SPRYD3, SPTBN5, SRARP, SRD5A1, SREK1IP1, SRGAP1, SRL, SRP54, SRP72, SRPK3, SRPRA, SRPX, SRRM2, SS18L1, SSBP1, SSBP2, SSH2, SSR4,
SSTR2, SSX2IP, ST13, ST3GAL2, ST3GAL3, ST3GAL5, ST3GAL6, STAG3L2, STAG3L4, STARD5, STARD9, STAU2, STEAP2, STEAP3, STK10, STK11, STK11IP, STK25, STK32C, STK36, STMND1, STOM, STPG1, STPG2, STRBP,
STRIP2, STRN, STT3A, STUB1, STX10, STX3, STX4, STXBP5, STXBP6, STYK1, SUDS3, SUGP2, SUGT1P3, SULT1C4, SUMO3, SUPT16H, SUPT4H1, SUPT6H, SUPT7L, SUSD4, SUZ12, SVIL, SWSAP1, SYBU, SYF2,
SYN1, SYNC, SYNGAP1, SYNGR1, SYNM, SYNPO2, SYPL1, SYPL2, SYT17, SYT2, SYT7, SYT9, SYTL2, TACC3, TADA2B, TAF10, TAF12, TAF3, TAF4, TAF5L, TAF6, TAF6L, TAFA4, TAPBPL, TARBP1,
TATDN1, TATDN3, TAX1BP3, TBC1D10C, TBC1D22A, TBC1D30, TBC1D31, TBC1D9B, TBCC, TBL1Y, TBL3, TBX2, TBX6, TBXA2R, TCEA1, TCEAL1, TCEANC, TCF24, TCF7L1, TCN2, TCP11L1, TCP11L2, TDG, TEC, TECPR1,
TEFM, TENT4B, TEP1, TERF1, TESMIN, TFAP2E, TFCP2, TFDP1, TFF1, TFF2, TFPT, TGFB1I1, TGFBR1, TGFBRAP1, TGM2, TGS1, THADA, THAP2, THAP6, THAP7, THAP8, THEM4, THOC2, THOC5, THOC6,
THOC7, THYN1, TICAM1, TIGD6, TIMM10, TIMM10B, TIMM13, TIMM17B, TIMM29, TIMM50, TIMM8B, TIMM9, TIMP1, TIMP2, TINCR, TIRAP, TJP2, TLCD2, TLE1, TLE4, TLE5, TLE6, TLK2, TLR1, TM2D1,
TMC8, TMCO1, TMCO4, TMEFF1, TMEM105, TMEM109, TMEM116, TMEM117, TMEM120B, TMEM123, TMEM126B, TMEM128, TMEM130, TMEM131, TMEM138, TMEM139, TMEM147, TMEM14A, TMEM150C, TMEM151A, TMEM151B, TMEM161B, TMEM167A, TMEM167B, TMEM17,
TMEM171, TMEM178A, TMEM190, TMEM192, TMEM198, TMEM198B, TMEM201, TMEM215, TMEM221, TMEM243, TMEM25, TMEM250, TMEM255B, TMEM267, TMEM35B, TMEM37, TMEM39B, TMEM42, TMEM43, TMEM53, TMEM54, TMEM62, TMEM63A, TMEM64, TMEM67,
TMEM68, TMEM74, TMEM82, TMEM86A, TMEM87A, TMEM87B, TMEM8B, TMEM91, TMEM98, TMEM9B, TMTC2, TMTC3, TNFAIP1, TNFAIP3, TNFAIP8, TNFSF10, TNFSF12, TNFSF12-TNFSF13, TNIK, TNK1, TNNC1, TNRC6A, TNRC6B, TNS4, TOB1,
TOB2P1, TOE1, TOMM20L, TOMM6, TONSL, TOP1MT, TOR1AIP1, TOX4, TP53BP1, TP53INP1, TPD52, TPGS1, TPI1P2, TPMT, TPPP, TPR, TPRN, TRAF3IP2, TRAF5, TRAIP, TRAPPC10, TRAPPC11, TRAPPC13, TRAPPC2, TRAPPC2B,
TRAPPC2L, TRAPPC8, TRIAP1, TRIM21, TRIM28, TRIM36, TRIM38, TRIM45, TRIM47, TRMT10A, TRMT5, TRMT6, TRMU, TROAP, TRPM4, TRPS1, TSC2, TSC22D1, TSGA10, TSGA10IP, TSHR, TSHZ2, TSPAN1, TSPAN15, TSPAN31,
TSPAN32, TSPAN5, TSPYL1, TSPYL2, TTC13, TTC21A, TTC23L, TTC29, TTC31, TTC32, TTC39A, TTF1, TTK, TTLL1, TTLL11, TTLL7, TTPAL, TUBA1B, TUBB6, TUBE1, TUBG1, TUBGCP2, TUFM, TUT1, TVP23B,
TWIST2, TWSG1, TXNDC12, TXNDC16, TYK2, TYRO3, TYW2, U2AF1, UAP1L1, UBAC2, UBAP2L, UBE2B, UBE2D4, UBE2E1, UBE2E2, UBE2H, UBE2I, UBE2Q2, UBE2V2, UBE2W, UBE3B, UBE3C, UBL5, UBLCP1, UBN1,
UBN2, UBR5, UBTF, UBXN2A, UBXN8, UCHL3, UCP1, UCP2, ULBP3, ULK1, UNC50, UNC93A, UNC93B1, UNK, UPF2, UPF3A, UPF3B, UPP1, UQCR11, UQCRFS1, URB1, URB1-DT, URGCP, USE1, USF3,
USH1G, USP20, USP25, USP27X, USP34, USP4, USP43, USP46, USP49, USP5, UST, UTP15, UTS2B, UVSSA, VAMP4, VASN, VAT1L, VCAN, VDAC1, VEGFC, VEZT, VGLL2, VGLL3, VGLL4, VIL1,
VMA12, VMA22, VMP1, VOPP1, VPS11, VPS13B, VPS16, VPS28, VPS35, VPS35L, VPS37C, VPS4A, VPS50, VPS54, VSTM2L, VTA1, VTI1A, VWA1, VWA3A, WARS1, WARS2, WASF1, WASH2P, WASHC2A, WASHC2EP,
WASHC5, WBP1, WBP2, WBP4, WDR26, WDR45, WDR54, WDR70, WDR89, WFIKKN1, WHAMMP2, WIZ, WNT10B, WNT4, WTAP, WWOX, XAB2, XAF1, XKR8, XPC, XPNPEP2, XPO1, XPO4, XXYLT1, YAE1,
YAP1, YIF1B, YIPF1, YIPF2, YIPF3, YIPF6, YJU2, YME1L1, YPEL4, YRDC, YTHDF1, YTHDF2, YWHAH-AS1, YWHAQ, YY1AP1, ZAP70, ZAR1, ZBED3, ZBED8L, ZBTB20, ZBTB3, ZBTB37, ZBTB38, ZBTB4, ZBTB40,
ZBTB44, ZBTB45, ZBTB7A, ZBTB8B, ZC2HC1A, ZC3H12D, ZC3H7A, ZCCHC10, ZCCHC12, ZCCHC14, ZCCHC2, ZCWPW1, ZDBF2, ZDHHC11, ZDHHC13, ZDHHC14, ZDHHC16, ZDHHC21, ZDHHC23, ZFAND1, ZFAND3, ZFAND4, ZFAT, ZFHX4, ZFP1,
ZFP36, ZFP36L1, ZFP37, ZFP64, ZFP69, ZFP69B, ZFPL1, ZFX, ZFY, ZFYVE26, ZFYVE28, ZFYVE9, ZG16B, ZGPAT, ZKSCAN3, ZKSCAN4, ZKSCAN5, ZMIZ2, ZMYND11, ZMYND12, ZNF112, ZNF114, ZNF133, ZNF134, ZNF140,
ZNF142, ZNF16, ZNF165, ZNF169, ZNF174, ZNF18, ZNF180, ZNF200, ZNF225, ZNF24, ZNF25, ZNF250, ZNF252P, ZNF252P-AS1, ZNF253, ZNF266, ZNF286A, ZNF286B, ZNF318, ZNF32, ZNF321P, ZNF322, ZNF324B, ZNF335, ZNF33B,
ZNF34, ZNF346, ZNF354A, ZNF365, ZNF367, ZNF385B, ZNF391, ZNF397, ZNF414, ZNF420, ZNF428, ZNF431, ZNF432, ZNF436-AS1, ZNF438, ZNF440, ZNF446, ZNF467, ZNF473, ZNF484, ZNF493, ZNF496, ZNF501, ZNF518A, ZNF525,
ZNF527, ZNF528, ZNF529, ZNF544, ZNF546, ZNF547, ZNF556, ZNF559-ZNF177, ZNF561, ZNF565, ZNF566, ZNF570, ZNF571, ZNF573, ZNF579, ZNF582, ZNF584, ZNF585A, ZNF585B, ZNF587, ZNF589, ZNF594, ZNF600, ZNF605, ZNF622,
ZNF623, ZNF626, ZNF628, ZNF629, ZNF630, ZNF641, ZNF660, ZNF664, ZNF664-FAM101A, ZNF680, ZNF688, ZNF696, ZNF697, ZNF700, ZNF704, ZNF706, ZNF709, ZNF711, ZNF740, ZNF76, ZNF761, ZNF765, ZNF768, ZNF771, ZNF773, ZNF777,
ZNF782, ZNF783, ZNF784, ZNF787, ZNF789, ZNF791, ZNF804B, ZNF81, ZNF813, ZNF829, ZNF836, ZNF837, ZNF843, ZNF844, ZNF845, ZNF846, ZNF853, ZNF879, ZNF883, ZNF890P, ZNF93, ZNFX1, ZNG1C, ZNG1E, ZNHIT1,
ZNRF2P1, ZNRF2P2, ZSCAN20, ZSCAN22, ZSCAN30, ZSWIM2, ZSWIM3, ZSWIM4, ZYG11A, ZYX
